GO term: reelin complex
Species: Bos taurus
Database: Gene Ontology annotations
Description: An extracellular complex that binds lipoprotein receptors VLDLR and APOER2, cadherin-related neuronal receptors (CNRs) or alpha3beta1 integrin and induces various downstream, reelin-dependent, phosphorylation cascades. It ultimately affects polarization, differentiation, neuronal migration and layer formation in the embryonic brain and neuron growth, maturation, and synaptic activity in the postnatal and adult brain.
Identifier: GO:0110157
Parent terms: is a extracellular protein-containing complex
Aspect: cellular component
Evidence codes: IEA electronic annotation

Genes annotated directly (1):
- RELN (reelin): part of, IEA
